Phenotype: Elevated circulating biliverdin concentration
Species: Homo sapiens
Database: Human Phenotype Ontology gene annotations
Description: Increased concentration of biliverdin, a green tetrapyrrolic bile pigment, in the blood circulation.
Identifier: HP:0034383
Parent terms: is a Abnormal circulating dicarboxylic acid concentration

Genes with this phenotype in their diseases (1):
- BLVRA (biliverdin reductase A): hyperbiliverdinemia (OMIM:614156, 1/1)
